# tetrahydrofolylpolyglutamate synthase activity

Organism: Candida parapsilosis CDC317
Source: Gene Ontology annotations
Aspect: molecular function
Evidence codes: IEA electronic annotation

Catalysis of the reaction: ATP + tetrahydrofolyl-(Glu)(n) + L-glutamate = ADP + phosphate + tetrahydrofolyl-(Glu)(n+1).

Genes annotated directly (1):
- CPAR2_300450 (dihydrofolate synthase): enables, IEA

Identifier: GO:0004326
Synonyms: folylpolyglutamate synthase activity
Parent terms: is a acid-amino acid ligase activity
